# tctn-b9d complex

Organism: Homo sapiens
Source: Harmonizome dataset COMPARTMENTS Text-mining Protein Localization Evidence Scores
Set type: cellular component
Association: protein-cellular component associations from automated text-mining of biomedical literature
Measurement: association by text-mining

A protein complex that is located at the ciliary transition zone and consists of tectonic proteins, B9 domain-containing proteins and other proteins. Acts as a barrier that prevents diffusion of transmembrane proteins between the cilia and plasma membranes. In mouse, members of the complex include TCTN1, TCTN2, B9D1, MKS1, CC2D2A and other proteins. (Gene Ontology, GO_0036038)

Genes (21):
ARTN, THEMIS, CAD, PTOV1, PAM16, ASL, PER3, UAP1, RAG1, RHOD, HPX, CKM, MMP8, FUCA1, S100B, GHRL, NBPF8, MGAM, CHRFAM7A, APP, NBPF10
